# NAD+-protein-aspartate ADP-ribosyltransferase activity

Organism: Rattus norvegicus
Source: Gene Ontology annotations
Aspect: molecular function
Evidence codes: IBA biological aspect of ancestor; IEA electronic annotation; ISO sequence orthology; ISS sequence or structural similarity

Catalysis of the reaction: L-aspartyl-[protein] + NAD+ = 4-O-(ADP-D-ribosyl)-L-aspartyl-[protein] + nicotinamide.

Genes annotated directly (4):
- Parp1 (poly (ADP-ribose) polymerase 1): enables, ISS; IBA; IEA; ISO
- Parp16 (poly (ADP-ribose) polymerase family, member 16): enables, ISS; IEA; ISO
- Parp3 (poly (ADP-ribose) polymerase family, member 3): enables, IEA; ISO
- Parp6 (poly (ADP-ribose) polymerase family, member 6): enables, IEA; ISO

Genes annotated directly: enables, ISO (5):
- Parp10 (poly (ADP-ribose) polymerase family, member 10)
- Parp11 (poly (ADP-ribose) polymerase family, member 11)
- Parp12 (poly (ADP-ribose) polymerase family, member 12)
- Parp2 (poly (ADP-ribose) polymerase 2)
- Tiparp (TCDD-inducible poly(ADP-ribose) polymerase)

Identifier: GO:0140806
Parent terms: is a NAD+-protein mono-ADP-ribosyltransferase activity
